Organism: Homo sapiens
Source: KEA3, PhosphoSitePlus 2021 library
Content: substrates from PhosphoSitePlus

Substrates (3):
CEP83, KIF2A, SV2A

Kinase: TTBK2 (tau tubulin kinase 2)
